PMC7744479 F2
Homo sapiens, Enrichr library PFOCR Pathways 2023

Study: PMC7744479
Set type: genes read from a pathway figure of a published paper
Resource: https://pfocr.wikipathways.org/

Genes (20):
CCL19 CCL19-PS1 CCL21 CCL21A CCL21B CCL21D CCR7 CD44 CXCL9 CXCR3 FGF2 GM10591 GM12407 GM13304 GM21104 GM2564 LTA LTB MMP9 VEGFC
